Neisseria meningitidis: curated Gene Ontology annotations
Source: UniProt-GOA
Evidence codes: IDA direct assay; IMP mutant phenotype; IPI physical interaction; ISS sequence or structural similarity

amylosucrase activity (molecular function, GO:0047669)
- ams (Amylosucrase): enables, ISS

identical protein binding (molecular function, GO:0042802)
- porB (Major outer membrane protein P.IB): enables, IPI with UniProtKB:Q9Z3B6 PMID:20351243

peptidoglycan glycosyltransferase activity (molecular function, GO:0008955)
- mtgA (Biosynthetic peptidoglycan transglycosylase): enables, ISS

polysialic-acid O-acetyltransferase activity (molecular function, GO:0050208)
- oatWY (Polysialic acid O-acetyltransferase): enables, IDA PMID:19525232

protein-arginine rhamnosyltransferase activity (molecular function, GO:0106361)
- earP (Protein-arginine rhamnosyltransferase): enables, IDA (has input UniProtKB:P0DUK0; positively regulates translational elongation) PMID:26840407

extracellular region (cellular component, GO:0005576)
- ams: located in, ISS

plasma membrane (cellular component, GO:0005886)
- mtgA: located in, ISS

DNA repair (biological process, GO:0006281)
- recB (RecBCD enzyme subunit RecB): involved in, IMP PMID:12117927

protein O-linked glycosylation (biological process, GO:0006493)
- pglL (Oligosaccharyltransferase): involved in, IDA PMID:17890310

protein homotrimerization (biological process, GO:0070207)
- oatWY: involved in, IDA PMID:19525232
